# TG(18:1(11Z)/22:1(13Z)/20:5(5Z,8Z,11Z,14Z,17Z))

Organism: Homo sapiens
Source: Harmonizome dataset HMDB Metabolites of Enzymes
Set type: metabolite
Association: protein-metabolite associations by manual literature curation
Measurement: association by literature curation

Genes (34):
- APOA1 (apolipoprotein A1)
- APOA4 (apolipoprotein A4)
- APOA5 (apolipoprotein A5)
- APOB (apolipoprotein B)
- APOC3 (apolipoprotein C3)
- APOE (apolipoprotein E)
- CD36 (CD36 molecule (CD36 blood group))
- CEL (carboxyl ester lipase)
- CES1 (carboxylesterase 1)
- CETP (cholesteryl ester transfer protein)
- CPT1A (carnitine palmitoyltransferase 1A)
- CPT1B (carnitine palmitoyltransferase 1B)
- CPT2 (carnitine palmitoyltransferase 2)
- DGAT1 (diacylglycerol O-acyltransferase 1)
- DGAT2 (diacylglycerol O-acyltransferase 2)
- LIPA (lipase A, lysosomal acid type)
- LIPC (lipase C, hepatic type)
- LIPE (lipase E, hormone sensitive type)
- LIPF (lipase F, gastric type)
- LIPG (lipase G, endothelial type)
- LPL (lipoprotein lipase)
- MGLL (monoglyceride lipase)
- MOGAT1 (monoacylglycerol O-acyltransferase 1)
- MOGAT2 (monoacylglycerol O-acyltransferase 2)
- MOGAT3 (monoacylglycerol O-acyltransferase 3)
- MTTP (microsomal triglyceride transfer protein)
- P4HB (prolyl 4-hydroxylase subunit beta)
- PLB1 (phospholipase B1)
- PNLIP (pancreatic lipase)
- PNLIPRP1 (pancreatic lipase related protein 1)
- PNLIPRP2 (pancreatic lipase related protein 2 (gene/pseudogene))
- PNPLA3 (patatin like domain 3, 1-acylglycerol-3-phosphate O-acyltransferase)
- PNPLA4 (patatin like domain 4, phospholipase and triacylglycerol lipase)
- SLC27A1 (solute carrier family 27 member 1)

Link: http://www.hmdb.ca/metabolites/HMDB49362
